Organism: Homo sapiens
Source: Enrichr library Rummagene transcription factors
Set type: gene sets mined from supplementary tables of open-access papers
Resource: https://rummagene.com/

Genes (392):
CAMK2N1, INKA2, EPN2, MARVELD1, PTN, SH3PXD2A, MMP16, SUMF2, ITGA3, SYP, PLP2, APBA2, ADGRG6, KIF21A, CERS4, MAP2K2, MMP2, FCRLA, ZEB1, CRYAB, FAM107B, GAD1, NFIA, SYT17, PCDH17,
S100A4, PRSS23, IFITM2, KANK1, PGAP1, SLC39A3, LGR6, QKI, IFITM3, NR4A1, HAGH, PRKCA, EMC10, HIP1, MAP3K13, ACAP3, CD70, GPR162, SCRG1, CD59, IGFBP6, SFXN3, PHLDB1, ANXA1, MYLIP,
DBI, CTHRC1, SH3D19, NGFR, PITX1, NLRP1, CREM, DHCR7, MAPT, ADAM19, CREB5, TRAF4, EMP2, GPX7, NFIB, KMT2C, SYT11, GAP43, NKX2-2, LOXL3, TRIM8, KHDRBS3, TSPAN7, LAMA5, GNG7,
TRPM8, IGFBP2, ARC, NLGN3, JAG1, CAVIN1, FOXO1, LEF1, AP1S2, SOX6, LTBP4, SLC39A6, UBALD2, PRCP, CTDSP2, RTN4RL2, CHCHD2P9, TXNRD2, SLC2A13, CXXC5, PLAT, PURB, PCDH9, CMTM5, MCAM,
RLBP1, S100B, CGREF1, SHISA4, PKN1, ZDHHC2, NUDT16, ETV1, SERPINE2, ATP6V0E2, CSNK1E, VGF, SLC27A1, CLEC11A, CTXN1, EEF1A2, RAB3IP, SELENON, FXYD6P3, MYADM, AGT, ZNF704, HTRA1, CHST11, CHRDL1,
NHERF2, AGRN, SPECC1, BLVRA, ADGRG1, ITGA10, BAALC, MAGI2, OLIG2, CDC42EP5, SV2A, FAM3C, CSPG4, LSP1, IQGAP1, GNE, DSEL, CD82, SLCO4A1, FAM131B, ATP2B1, EFS, SMARCA2, DPF1, COMT,
SEL1L3, TM4SF1, KIF1A, SOX5, OLIG1, CHCHD2, NOVA1, ITGAV, RNF157, TSPAN31, ASIC4, ZNRF1, PTPRE, PHLDA3, TTC39C, S1PR2, LINGO1, S100A1, TENT5A, ERBB3, MT2A, CKAP4, MGAT5, FABP6, RCAN1,
PLEKHB1, SEMA5A, PSD3, KCNQ2, DOK1, PODXL, PTPRZ1, MLC1, COL11A2, LRRK2, LMCD1, CDC25B, NLGN4Y, FBXL16, TAOK3, CCDC106, CNTN1, TMEM121, NFIC, MAP2, GPM6A, HOXC8, IDS, AKNA, TPPP3,
JOSD2, MT-ND3, TGM2, MICOS10-NBL1, CASK, TCAF1, SEMA3A, CDH13, CAPN5, ADGRB1, CCZ1, TTYH1, NINJ1, BCHE, KLHDC8A, GPC1, CDKN2C, COBL, VAT1, CLSTN2, AGAP2, ZNF385A, TRIM7, TPTEP2-CSNK1E, RETREG1,
SLC35F1, CDK4, PHLDA1, FXYD6, MAP3K1, GOLM1, CCZ1B, NPAS2, ATP1B2, NSMF, NBL1, DENND2A, IFNAR2, PILRB, GDF15, SLAIN1, CLIP2, CADM4, NPW, SNTB2, NFIX, NR1H2, CHPF, ANKH, ZNF524,
ARNT2, SHF, MAP1A, LYSMD2, PPP1R14C, APOD, CDKN2A, BCAN, TRIM24, TYRO3, CTSF, PJA2, COL9A3, DCX, CITED1, MAP1LC3A, MXRA7, NTRK3, GLIPR2, A2M, TSC22D1, CNTFR, HIPK2, SOX2, PLEKHA2,
ZKSCAN1, FAM181B, B4GALT5, GPM6B, TSPAN3, SEC11C, MIA, DIP2C, S100A2, MYT1, NDRG2, PDGFRA, NT5E, SCARA3, PCSK1N, CERS1, SPATA6, MAGEH1, NUAK1, CLU, MT1X, STARD13, METRN, BRI3, TTC3,
TCEA2, TRIM47, GPRC5B, SOX10, SOD3, CKLF, CC2D1A, CYRIA, CDKN2B, NCAM1, PLLP, CRIP2, IL1RAP, SCRN1, NLGN4X, GNG2, PCMTD2, CLDN11, TIMP3, ASPNAT, FREM2, DNAJC15, CELF2, ST3GAL5, IGFBP5,
DMTN, C1QL1, TNS2, RB1, TAPBP, GUCD1, PURA, ZNF664, WSB2, TIMP2, S100A10, COL11A1, ATCAY, DHRS13, ABHD2, ELN, SIRAL2, CRYL1, PPFIBP1, SIX1, LGI4, KIFC3, ARHGAP22, DCLK2, REPIN1,
SPACDR, COL20A1, ID2, SLC44A1, DIRAS1, MIMS2, LKAAEAR1, FEZ1, CARD19, COL6A1, MFGE8, BMP7, MYO9B, TIAM2, ATP1B1, NIPAL3, LRP1, NCAN, IGFBP3, MARCHF9, MT3, SCARB2, LIMA1, KIAA1755, ORAI2,
KAZALD1, TMTC2, NTRK2, RPRML, ID4, ARL4A, NPAS3, NAV1, MTCL2, FHL1, NPDC1, RAB33A, STMN3, RXRG, SLC48A1, TRIO, PDLIM3

Gene list: PMC6987220-41467 2020 14312 MOESM5 ESM.xlsx-P53 Spheres-11 Names TP53
Study: PMC6987220
